vesicle lumen
Homo sapiens, Harmonizome dataset COMPARTMENTS Curated Protein Localization Evidence Scores

The volume enclosed by the membrane or protein that forms a vesicle. (Gene Ontology, GO_0031983)

Set type: cellular component
Association: protein-cellular component associations by integrating evidence from manual literature curation
Measurement: association by literature curation

Genes (78):
FASLG, DBH, CLU, PPBP, SCGB3A2, KNG1, HGF, SERPINE1, HBA1, ALDOA, GHRL, HSPH1, TGFB3, TGFB2, TGFB1, INS, LEFTY2, SERPINF2, HBB, SCG3, GIP, PLG, SRGN, GCG, HSP90AA1,
THBS1, SERPINA1, SERPING1, F8, F5, LTF, EGF, A2M, GAS6, VEGFD, POMC, HBA2, ALB, FN1, HSP90B1, VEGFB, FGB, FGA, FGG, TF, PROS1, DEFA1, DEFA3, DEFA5, VWF,
DEFA1B, CALR, ACTN4, ACTN1, ACTN2, TIMP1, PCSK1, PCSK2, IGF2, IGF1, VEGFC, VEGFA, HRG, MMRN1, SPARC, APOA1, HYOU1, PDGFB, PDGFA, F13A1, HP, APOB, APOE, APP, PF4,
HPX, TMSB4X, CFD
